Organism: Sus scrofa
Source: Gene Ontology annotations
Aspect: cellular component
Further genes annotated only to more specific terms: 1499
Evidence codes: IBA biological aspect of ancestor; IEA electronic annotation; ISS sequence or structural similarity

Genes annotated directly (8):
- CEND1 (cell cycle exit and neuronal differentiation 1): colocalizes with, IEA
- RHOA (ras homolog family member A): located in, ISS; IEA
- SYBU (syntabulin): colocalizes with, IEA
- COMT (catechol-O-methyltransferase): is active in, IEA
- MYO5A (myosin VA): colocalizes with, IEA
- ARHGEF2 (Rho/Rac guanine nucleotide exchange factor 2): located in, IEA; ISS
- ABCC2 (ATP binding cassette subfamily C member 2): is active in, IEA
- DPP7 (dipeptidyl peptidase 7): is active in, IBA | part of, IEA

Genes annotated directly: located in, IEA (56):
- LOC100622718 (syntaxin-8)
- KIF9 (kinesin family member 9)
- RAB11A (RAB11A, member RAS oncogene family)
- RIPK2 (receptor interacting serine/threonine kinase 2)
- LZTS2 (leucine zipper tumor suppressor 2)
- STX5 (syntaxin 5)
- LAMP1 (lysosomal associated membrane protein 1)
- ATP13A2 (ATPase cation transporting 13A2)
- SNX1 (sorting nexin 1)
- VAMP8
- DYNC1I1 (dynein cytoplasmic 1 intermediate chain 1)
- CD63 (CD63 molecule)
- WDFY2 (WD repeat and FYVE domain containing 2)
- CLEC16A (C-type lectin domain containing 16A)
- SLC24A4 (solute carrier family 24 member 4)
- TRAPPC4 (trafficking protein particle complex subunit 4)
- CD81 (CD81 molecule)
- NPC1 (NPC intracellular cholesterol transporter 1)
- RAB29 (RAB29, member RAS oncogene family)
- RABGEF1 (RAB guanine nucleotide exchange factor 1)
- SRI (sorcin)
- MVB12A (multivesicular body subunit 12A)
- RIN3 (Ras and Rab interactor 3)
- MVB12B (multivesicular body subunit 12B)
- GPRC5A (G protein-coupled receptor class C group 5 member A)
- TSPAN1 (tetraspanin 1)
- LGR6 (leucine rich repeat containing G protein-coupled receptor 6)
- STX10 (syntaxin 10)
- SYT8 (synaptotagmin 8)
- STX12 (syntaxin 12)
- PIK3C2A (phosphatidylinositol-4-phosphate 3-kinase catalytic subunit type 2 alpha)
- PRRT2 (proline rich transmembrane protein 2)
- RAB4A (RAB4A, member RAS oncogene family)
- TSPAN4 (tetraspanin 4)
- UEVLD (UEV and lactate/malate dehyrogenase domains)
- TF (transferrin)
- SLC2A1 (solute carrier family 2 member 1)
- APPL2 (adaptor protein, phosphotyrosine interacting with PH domain and leucine zipper 2)
- RAB38 (RAB38, member RAS oncogene family)
- GGT1 (gamma-glutamyltransferase 1)
- MAPK3 (mitogen-activated protein kinase 3)
- ANO5 (anoctamin 5)
- SPRN (shadow of prion protein)
- CYB561D2 (cytochrome b561 family member D2)
- HAS2 (hyaluronan synthase 2)
- WDR54 (WD repeat domain 54)
- CD2AP (CD2 associated protein)
- FLOT2 (flotillin 2)
- VTI1B
- AHNAK (AHNAK nucleoprotein)
- RAB32 (RAB32, member RAS oncogene family)
- KIF5B (kinesin family member 5B)
- RAB39B (RAB39B, member RAS oncogene family)
- LAMP3 (lysosome associated membrane protein 3)
- SLC1A1 (solute carrier family 1 member 1)
- PICALM (phosphatidylinositol binding clathrin assembly protein)

Genes annotated directly: is active in, IBA | located in, IEA (4):
GAK, GIGYF2, PACRG, PLA2G4F

Genes annotated directly: is active in, IBA (8):
- DNAJC6 (DnaJ heat shock protein family (Hsp40) member C6)
- LOC100156618
- GLT6D1 (glycosyltransferase 6 domain containing 1)
- SLC34A1 (solute carrier family 34 member 1)
- SLC34A2 (solute carrier family 34 member 2)
- GGTA1 (glycoprotein alpha-galactosyltransferase 1)
- SLC34A3 (solute carrier family 34 member 3)
- YKT6 (YKT6 v-SNARE homolog)

GO term: vesicle
Any small, fluid-filled, spherical organelle enclosed by membrane.
Identifier: GO:0031982
Parent terms: is a membrane-bounded organelle
Child terms with annotated genes: vesicle membrane (727); vesicle lumen (10); intracellular vesicle (1499); extracellular vesicle (77)
